Organism: Homo sapiens
Source: Human Phenotype Ontology gene annotations
Further genes annotated only to more specific terms: 564

Genes with this phenotype in their diseases (12):
- CC2D2A (coiled-coil and C2 domain containing 2A): Meckel syndrome 6 (OMIM:612284, occasional)
- SOX9 (SRY-box transcription factor 9): 46,XY partial gonadal dysgenesis (ORPHA:251510, very frequent)
- MAP3K1 (mitogen-activated protein kinase kinase kinase 1): 46,XY partial gonadal dysgenesis (ORPHA:251510, very frequent)
- NR0B1 (nuclear receptor subfamily 0 group B member 1): 46,XY partial gonadal dysgenesis (ORPHA:251510, very frequent)
- WWOX (WW domain containing oxidoreductase): 46,XY partial gonadal dysgenesis (ORPHA:251510, very frequent)
- WT1 (WT1 transcription factor): 46,XY partial gonadal dysgenesis (ORPHA:251510, very frequent)
- NR5A1 (nuclear receptor subfamily 5 group A member 1): 46,XY partial gonadal dysgenesis (ORPHA:251510, very frequent)
- VAMP7 (vesicle associated membrane protein 7): 46,XY partial gonadal dysgenesis (ORPHA:251510, very frequent)
- DHX37 (DEAH-box helicase 37): 46,XY sex reversal 11 (OMIM:273250); 46,XY partial gonadal dysgenesis (ORPHA:251510, very frequent)
- GATA4 (GATA binding protein 4): 46,XY partial gonadal dysgenesis (ORPHA:251510, very frequent)
- SRY (sex determining region Y): 45,X/46,XY mixed gonadal dysgenesis (ORPHA:1772, frequent); 46,XY partial gonadal dysgenesis (ORPHA:251510, very frequent)
- ZFPM2 (zinc finger protein, FOG family member 2): 46,XY partial gonadal dysgenesis (ORPHA:251510, very frequent)

Phenotype: Abnormal internal genitalia
An anomaly of the adnexa, uterus, and vagina (in female) or seminal tract and prostate (in male).
Identifier: HP:0000812
Parent terms: is a Abnormal reproductive system morphology
Child terms with annotated genes: Abnormal morphology of female internal genitalia (495); Abnormal male internal genitalia morphology (95); Gonadal dysgenesis (40); Gonadoblastoma (18); Agonadism (2); Gonadal hypoplasia (1); Gonadal calcification (1)
